Parkin-FBXW7-Cul1 ubiquitin ligase complex
Homo sapiens, miEAA, miRPathDB GO Cellular component mature

microRNAs (2):
hsa-miR-27a-3p, hsa-miR-1303
